metal resistance: decreased (silver(1+))
Candida albicans SC5314, Candida Genome Database phenotype annotations

Parent terms: is a metal resistance: decreased

Genes whose perturbation gives this phenotype (2):
- ADE5,7 (bifunctional aminoimidazole ribotide synthase/glycinamide ribotide synthase): null, homozygous diploid, classical genetics PMID:17600079
- VPS34 (phosphatidylinositol 3-kinase): null, homozygous diploid, classical genetics PMID:17600079
